Organism: Homo sapiens
Source: ChEA3, ARCHS4 co-expression library
Content: the 300 genes whose expression follows the factor's most closely across public RNA-seq samples

Co-expressed genes (300):
PCNX2, SHOX, CDKL1, HNRNPA1P54, BTBD7P1, CACNA1A, ZNF26, GDPGP1, MARVELD2, RPS2P45, TRIM72, PCDHB1, ZNF688, HMGN1P14, SULT1A1, ALG14, RAB12, CD47, LRRC37A, ZNF66, RPS3AP46, ME2, CDC42SE1, PDE11A, PDGFA,
LMOD3, MTHFD2P1, FADS3, TTC28, EMX2, RAD54L2, GPR85, BCDIN3D, SYCP3, SCUBE1, MYO3B, GPR35, PGBD4, HTATSF1P1, ZSWIM1, RPSAP48, AFMID, TRIM41, DCUN1D3, SLC2A4, ARID3A, SPATA4, SUZ12P1, PPM1N, NEUROD2,
CACNA1D, PLCE1, HEPACAM, DNASE1, RNASEH2B, GBP1P1, KLLN, ZBTB20, RPGRIP1, STAG2, SFI1, SPATA17, ZNF414, UBTFL9, EYA1, CNNM2, ADRB1, NEGR1, NDUFV3, USP8, PPIL6, WIPF2, SLC60A2P1, ZC3H8, RBM22P2,
GPLD1, RHD, BPNT1, LRAT, CNR2, ZNF70, GJD2, FBXL17, PPIAL4G, NTNG1, TTC39C, GPM6A, MARVELD3, PLD5, PTGIR, CPEB1, ZNF333, CELF5, LYPD4, HNRNPA1P40, ANKS4B, ZNF320, USF1, ANKS1B, SINHCAFP3,
FAM184B, ZNG1C, NPM1P40, SLITRK4, RSRC1, LRTM1, TFAP4, USP27X, RPS6KA6, MAVS, GMFB, SYT12, CYP3A5, LIPH, SDC3, EFR3B, FAM110D, GON4L, ERCC4, PDZD7, CA5A, KCNJ3, KLHL30, PLEKHA3, RREB1,
S1PR2, MOGAT3, BAP1, PSG2, NIFKP4, LCMT2, METTL2A, SLC25A48, SERAC1, ZBTB8B, MIA2, TTC7B, PPM1K, LPIN3, AP1M1, MAFF, SCLY, TLCD2, EEF1A1P31, VRK3, MS4A10, RILPL1, DNAJB5P1, IFNL3P1, SENP2,
ZNHIT1, KCNJ2, ZNF578, METTL21A, ZBTB8A, CEP43, PCSK6, KLHL34, OSBPL6, RNF122, YIPF4, SYT14, SLITRK5, FOXP1, DPP6, MYLK3, RIC8B, RPS6KA5, CICP27, SSH1, FGF8, RPL6P21, NAALADL2, PRRG3, SLC35E3,
UBTFL11, MPV17L, ZC2HC1C, HLA-DQA1, MSX1, RPLP0P2, ZNF891, STRIP2, POU2F3, MACC1, NEDD4L, WNT3, NPFFR1, ZNF268, TIMM50, NEK8, ZNF397, TRPM4, WTIP, NOG, DAW1, ADAMTSL3, COMMD4, SHISA9, OXA1L,
TNRC6B, PIGX, GTF2IRD2, WIPF3, CNOT6L, SCAND2P, SLC27A5, ZNF506, BTBD9, NABP1, KCNJ15, GCM1, FAM124A, SLC25A16, CSF2RA, SLC9A4, FKBP9P1, KLHL33, SLC35A3, METTL16, HOOK3, SLC25A45, FGF18, FAM221A, FBXO48,
EMP2, CCDC122, CELF4, ZNF793, U2AF1L4, ACOT11, SCRG1, IBA57, ARHGEF26, ZNF527, SLC13A5, ASB3, FAM228B, HS3ST1, TIPE1, HERC2P5, HERC2P8, AVL9, CYCSP35, PCSK7, ATXN3, ANK3, FBXL18, ZNF557, DAPK2,
ZNF652, ABCC9, GNRHR2, DMAC2L, WDPCP, TSLIG3C, NEUROD1, SRGAP1, DNMT3A, RAD52, TMEM212, PITX1, LRRC2, CCNB3P1, CCT7, CLIP1, SLITRK2, SULT1B1, KIN, ZNF562, MORN3, AHDC1, NUGGC, CRB1, RIPPLY3,
TNFSF13B, H2BC26, TRIM56, KXD1, LPAR4, MCF2L2, MMAB, CCDC125, ZNF419, TACC2, KIR3DX1, ZNF556, TCEANC2, PCDHGA10, PLA2G4C, ZNF445, NMNAT1, GSTO2, PGAM1, PXMP4, DNAL1, PARD6B, GPATCH2, KCNMB1, ZNF302

Transcription factor: PPARA (peroxisome proliferator activated receptor alpha)
